# communication disorder

Organism: Homo sapiens
Source: DISEASES (Jensen lab), knowledge channel; confidence from 1 to 5

A specific developmental disorder that involves specific developmental disorders of speech and language.

Genes annotated directly (1):
- FOXP2 (forkhead box P2): confidence 5, MedlinePlus

Further genes annotated to more specific terms (12):
- PNKP (polynucleotide kinase 3'-phosphatase)
- XRCC1 (X-ray repair cross complementing 1)
- PIK3R5 (phosphoinositide-3-kinase regulatory subunit 5)
- NAT2 (N-acetyltransferase 2)
- SETX (senataxin)
- APTX (aprataxin)
- STIM1 (stromal interaction molecule 1)
- POLG (DNA polymerase gamma, catalytic subunit)
- TIMM8A (translocase of inner mitochondrial membrane 8A)
- TWNK (twinkle mtDNA helicase)
- GATM (glycine amidinotransferase)
- GAMT (guanidinoacetate N-methyltransferase)

Identifier: DOID:2033
Synonyms: Acquired Communication Disorder; acquired communication disorders; Childhood Communication Disorder; childhood communication disorders; Communication Disabilities; Communication Disability
Parent terms: is a specific developmental disorder; is a Neurobehavioral Manifestations; is a Neurodevelopmental Disorders
Child terms with annotated genes: agnosia (7); learning disability (2); speech disorder (4); language disorder (3)
